# Prominent occiput

Organism: Homo sapiens
Source: DisGeNET, all sources
Class: Finding

Score 0.1 to 0.3 (53):
- ATP7A (ATPase copper transporting alpha)
- CDKN1C (cyclin dependent kinase inhibitor 1C)
- CTSK (cathepsin K)
- ERF (ETS2 repressor factor)
- FLNA (filamin A)
- FLNB (filamin B)
- GLI3 (GLI family zinc finger 3)
- HRAS (HRas proto-oncogene, GTPase)
- IGF2 (insulin like growth factor 2)
- KCNQ1 (potassium voltage-gated channel subfamily Q member 1)
- KRAS (KRas proto-oncogene, GTPase)
- LFNG (LFNG O-fucosylpeptide 3-beta-N-acetylglucosaminyltransferase)
- MYCN (MYCN proto-oncogene, bHLH transcription factor)
- NID1 (nidogen 1)
- NOTCH2 (notch receptor 2)
- NRAS (NRAS proto-oncogene, GTPase)
- PIGA (phosphatidylinositol glycan anchor biosynthesis class A)
- PLAGL1 (PLAG1 like zinc finger 1)
- TBX6 (T-box transcription factor 6)
- TFAP2B (transcription factor AP-2 beta)
- TSC1 (TSC complex subunit 1)
- TSC2 (TSC complex subunit 2)
- TWIST1 (twist family bHLH transcription factor 1)
- MOGS (mannosyl-oligosaccharide glucosidase)
- WASHC5 (WASH complex subunit 5)
- MED12 (mediator complex subunit 12)
- DLL3 (delta like canonical Notch ligand 3)
- KCNQ1OT1 (KCNQ1 opposite strand/antisense transcript 1)
- KAT6B (lysine acetyltransferase 6B)
- PIGN (phosphatidylinositol glycan anchor biosynthesis class N)
- PHGDH (phosphoglycerate dehydrogenase)
- CCDC22 (CCC complex scaffolding subunit CCDC22)
- IFT81 (intraflagellar transport 81)
- PSAT1 (phosphoserine aminotransferase 1)
- IFT52 (intraflagellar transport 52)
- SUFU (SUFU negative regulator of hedgehog signaling)
- IFT122 (intraflagellar transport 122)
- SMG9 (SMG9 nonsense mediated mRNA decay factor)
- HYMAI (hydatidiform mole associated and imprinted)
- TBC1D24 (TBC1 domain family member 24)
- WDR35 (WD repeat domain 35)
- WDR19 (WD repeat domain 19)
- ALX4 (ALX homeobox 4)
- ITCH (itchy E3 ubiquitin protein ligase)
- HES7 (hes family bHLH transcription factor 7)
- IFT43 (intraflagellar transport 43)
- RIPPLY2 (ripply transcriptional repressor 2)
- MESP2 (mesoderm posterior bHLH transcription factor 2)
- TSLIG3C (tRNA splicing ligase complex subunit 3C)
- H19 (H19 imprinted maternally expressed transcript)
- KIF7 (kinesin family member 7)
- RNU4ATAC (RNA, U4atac small nuclear)
- H19-ICR

UMLS: C1853737
